Disease: pseudohypoaldosteronism type 2B
Species: Homo sapiens
Database: GenCC gene-disease validity submissions
Identifier: MONDO:0013777

Genes (1):
- WNK4 (WNK lysine deficient protein kinase 4): moderate (autosomal dominant, Ambry Genetics); strong (autosomal dominant, Labcorp Genetics (formerly Invitae)) PMID:11498583 PMID:15292344; strong (autosomal dominant, PanelApp Australia) PMID:22266938 PMID:31044551; definitive (autosomal dominant, ClinGen) PMID:11498583 PMID:15292344; 1 more
